glyoxal metabolic process
Gallus gallus, Gene Ontology annotations

The chemical reactions and pathways involving glyoxal.

Identifier: GO:1903189
Synonyms: glyoxal metabolism
Parent terms: is a aldehyde metabolic process
Child terms with annotated genes: glyoxal catabolic process (1)
Aspect: biological process
Evidence codes: IBA biological aspect of ancestor; IEA electronic annotation

Genes annotated directly (1):
- PARK7 (Parkinsonism associated deglycase): involved in, IBA; IEA
